microRNA set: response to vitamin D
Species: Mus musculus
Database: miEAA, miRPathDB GO Biological process mature

microRNAs (12):
mmu-miR-34c-5p, mmu-miR-511-5p, mmu-miR-23b-3p, mmu-miR-449a-5p, mmu-miR-23a-3p, mmu-miR-135b-5p, mmu-miR-34a-5p, mmu-miR-449c-5p, mmu-miR-582-5p, mmu-miR-449b, mmu-miR-135a-5p, mmu-miR-532-5p
